# DPF3 (double PHD fingers 3)

Organism: Homo sapiens
Source: ChEA3 tissue library, other lower GI
Content: genes co-expressed with the factor in samples of this tissue

Co-expressed genes (300):
GABBR2, AJAP1, RP4-654C18.1, SCN2A, IL4, MTCL3, SLC35F4, NSMCE3, SUGCT, RP11-555K12.1, EIF5A2, RP11-311P8.2, NLRP9P1, RPEL1, HTR7P1, RP1-152L7.8, RP11-447L10.1, NXPH3, RP11-347C12.12, MAGEA2, MTND1P2, RP11-402G3.4, AC066692.3, C2CD4C, SLC25A5P2,
LRRC37A14P, OR1D4, TPM3P7, HNRNPA3P1, OBP2B, U82695.9, MRGPRE, CDH4, RP11-32P22.1, ZSCAN12P1, TMEM151B, SLC25A5P1, TRIB2, PCDHB15, RP11-334A14.2, HNRNPA1P5, RP11-526D8.7, APOBEC3H, CNN2P8, ALG1L7P, OR7E41P, PABPC1P9, RP11-598O8.1, PEBP1P3, CKS1BP6,
GPR171, RP11-488L18.3, RP11-20I23.3, CLUHP6, TTBK1, CD80, NCAPGP1, FRG1CP, TMPRSS11GP, RP11-33A14.3, HNRNPA1P22, RP4-781L3.1, MTCO1P24, C22orf42, PPP1R3D, MPZ, AP000580.1, AGGF1P2, UBE2SP1, RP11-397E7.1, MAGOH2P, RPS3AP29, AC068522.4, FCRLB, AC021016.7,
RIC3, RPL21P119, SGPP1, NUDT11, NRXN1, RAB42P1, RP4-775C13.1, SEL1L2, WASF1, SPMIP4, FAM162B, TMEM121B, RP11-686D22.7, PRTFDC1, ST8SIA2, OSBPL1A, ARHGAP42, AC105052.1, EFNA5, LRRC40, SH3BGRL, RP4-657E11.10, BIVM, ASIC2, BNIP3P1,
ARHGAP6, TTC33, MPC1L, RPS3AP5, MYBL1, SGCG, ZKSCAN4, KRT37, PVALB, AC073410.1, GPR85, KIAA1586, PIAS1, SNAP91, NRBF2P4, RP11-11M20.2, GABRD, MARCKS, ST13P11, RP11-435I10.3, PNRC2, GZF1, RP11-93O17.2, SUSD5, PPM1E,
FRS2, SAMTOR, MSH4, CPNE8, DOK6, PCDH8, FOXD2, RP3-405J10.2, COL1A1, RPRD1B, RHEBP1, EPHB1, RAB8B, RHAG, DUXAP8, JAKMIP1, GNAQ, TRERF1, ABRAXAS2, UBLCP1, ZNF92, ARF6, RP11-693N9.2, AC004076.9, TIPRL,
UBTD2, KCNG2, AC073063.10, SOCS5P2, BMPR1AP2, ZNF195, PCDHB14, RP11-864J10.2, TMEM117, AZI2, PDIK1L, INSIG2, NSMAF, ALLC, GOLGA8G, RAC1P5, C18orf54, POGLUT2, PHTF2, FZD10, ZNF182, ZHX1, ABCC6P2, KRT87P, NAP1L3,
HOXA9, DEDD, TBX3, ST6GALNAC3, SCRN3, FCHSD2, PDZD4, RBM22, HERC3, UBP1, RP4-756H11.5, PRKAA1, CNIH1, TMX3, SNTG2, FEM1AP2, RP11-32B5.1, YWHAQ, PANX1, LAPTM4A, RAP2A, CTB-47B11.1, RP11-1094M14.7, RAD51AP1, LSM14B,
RP11-270B14.1, TUBB8, SLBP, ZFP69B, RP11-173M1.5, NAA30, KCNA5, CDH10, PARP11, CCNJ, KCNE5, RFXAP, GRB14, ZBTB21, RP11-235D19.4, DIPK1A, SLC36A4, CLIC4, DSTNP1, JAM3, ZNF697, CNN3, ZBED4, DIO3, DOCK3,
SC5D, ZNF449, AUNIP, VSTM4, ACTBP9, ZNF214, NAT1, SLC9A6, ADAM11, CTSO, FBXO3, ARL15, SLC25A46, IPO8, RP11-777J24.1, TOMM70, NPM1P52, GDI2, CACNA1B, RPS3P6, PCDHB2, MEX3B, CBLL1, RPL23AP7, CUL2,
NIPSNAP3B, DESI2, RBPJ, PPP3R1, SPDYE20P, TMEM87B, S100Z, PLPP6, PPP6C, ZNF682, JADE3, DMRTC1B, CH17-140K24.5, RP11-334E6.2, ZMPSTE24, MDGA1, R3HCC1L, RNF11, POGLUT1, PPP1R12A, QKI, GLO1, PAIP1, RP4-738P11.3, RERGL,
MISO1, UBE2D1, DSCC1, FEM1B, RHOT1, ASAP2, DNAJC25-GNG10, RPL7P54, RP1-144F13.4, TWF1, RP11-366M4.11, KLK2, PLEKHA8, MTCO1P28, SNAP25, CCDC112, BRMS1L, GS1-309P15.4, HLCS, AFF3, RNF139, GPR143, DCUN1D4, TSPYL4, RDH14
